Organism: Rattus norvegicus
Source: Rat Genome Database disease ontology annotations
Evidence codes: ISO sequence orthology

Genes annotated directly (25):
- Calr (calreticulin): exacerbates, ISO PMID:33591948
- Gli1 (GLI family zinc finger 1): disease progression, ISO PMID:26715268
- Egf (epidermal growth factor): ISO PMID:8093356 | susceptibility, ISO PMID:18571008
- Apoe (apolipoprotein E): susceptibility, ISO PMID:18296645
- Ccr5 (C-C motif chemokine receptor 5): onset, ISO PMID:18405329
- Rbp4 (retinol binding protein 4): disease progression, ISO PMID:37273108
- Cyp17a1 (cytochrome P450, family 17, subfamily a, polypeptide 1): susceptibility, ISO PMID:16381022
- Tp53 (tumor protein p53): ISO from ClinVar PMID:11370630
- Kras (KRAS proto-oncogene, GTPase): ISO from ClinVar PMID:15696205
- Xrcc1 (X-ray repair cross complementing 1): susceptibility, ISO PMID:19266243
- Pik3ca (phosphatidylinositol-4,5-bisphosphate 3-kinase, catalytic subunit alpha): ISO from ClinVar PMID:15016963
- Axin2 (axin 2): disease progression, ISO PMID:26715268
- Junb (JunB proto-oncogene, AP-1 transcription factor subunit): exacerbates, ISO PMID:26318166
- Keap1 (Kelch-like ECH-associated protein 1): ISO PMID:18692501
- Bub1b (BUB1 mitotic checkpoint serine/threonine kinase B): ISO PMID:18497548
- Apc (APC regulator of WNT signaling pathway): disease progression, ISO PMID:26715268
- Smad4 (SMAD family member 4): ISO from ClinVar PMID:10479724
- Apob (apolipoprotein B): ISO PMID:20082485 | susceptibility, ISO PMID:17696941
- Braf (B-Raf proto-oncogene, serine/threonine kinase): ISO from ClinVar
- Cyp1a1 (cytochrome P450, family 1, subfamily a, polypeptide 1): ISO PMID:18287863; ISO PMID:18990008
- Lrp1b (LDL receptor related protein 1B): ameliorates, ISO PMID:32898339
- Rictor (RPTOR independent companion of MTOR, complex 2): ISO PMID:24508317
- Gstm1 (glutathione S-transferase mu 1): ISO PMID:26925680
- Ctnnb1 (catenin beta 1): ISO from ClinVar PMID:10597266
- Dpyd (dihydropyrimidine dehydrogenase): disease progression, ISO PMID:16619549

Further genes annotated to more specific terms (21):
Rac1, Mir155, Cfl1, Il10, Ddr2, Mtus1, Gpx3, Tgfa, Ifitm1, Birc3, Cdk1, Antxr1, Ace, Ptch1, Tert, Tymp, Tjp1, Clptm1l, Abo, Ubr5, Actr3

Disease: gallbladder cancer
A biliary tract cancer that is located in the gallbladder.
Identifier: DOID:3121
Synonyms: cancer of gallbladder; gallbladder Ca; gall bladder cancer; gall bladder cancers; gallbladder cancers; localized malignant gallbladder neoplasm
Parent terms: is a biliary tract cancer; is a Gallbladder Neoplasms
Child terms with annotated genes: gallbladder carcinoma (21)
